Organism: Caenorhabditis elegans
Source: Gene Ontology annotations
Aspect: molecular function
Evidence codes: IBA biological aspect of ancestor; IEA electronic annotation; IMP mutant phenotype; ISS sequence or structural similarity

Genes annotated directly (6):
- atgl-1 (PNPLA domain-containing protein;Patatin-like phospholipase domain-containing protein atgl-1): enables, IEA; ISS; IBA
- B0524.2 (PNPLA domain-containing protein): enables, IEA; IBA
- D1054.1 (PNPLA domain-containing protein): enables, IEA; IBA
- dagl-2: enables, IBA
- hosl-1: enables, IBA
- lipl-4: enables, IMP PMID:21906946; IEA

GO term: triacylglycerol lipase activity
Catalysis of the reaction: a triacylglycerol + H2O = a diacylglycerol + a fatty acid + H+.
Identifier: GO:0004806
Synonyms: TAG activity; triglyceride lipase activity
Parent terms: is a lipase activity; is a carboxylic ester hydrolase activity
